Staphylococcus phage S phi-C: curated Gene Ontology annotations
Source: UniProt-GOA
Evidence codes: EXP inferred from experiment

symbiont-mediated activation of host plasminogen (biological process, GO:0044542)
- sak (Staphylokinase): involved in, EXP PMID:23801604

symbiont-mediated suppression of host complement activation by activation of host proteases (biological process, GO:0141203)
- sak: involved in, EXP PMID:15792635
